Set: A101D
Species: Homo sapiens
Database: Harmonizome dataset CCLE Cell Line Gene Expression Profiles
Set type: cell line
Association: gene-cell line associations by differential expression of gene across cell lines
Measurement: gene expression by microarray

High expression (232):
ESS2, CDK5, TRMT2A, CTAG2, UFD1, FASTK, ASB9, CCDC70, MGAM, MRGPRX3, CECR7, MRPL40, NDUFB2, SYTL5, ABCF2, ESRG, SLC39A12, EIF3I, BAIAP2L2, ATG101, MRGPRX4, RHEB, NOL6, NGFR, IMMP2L,
MRPS33, MMP8, TRMU, LINC00310, ACP5, ZC3HC1, FOXD3, IL37, CYREN, TRPV4, CHPF2, KLHL21, ADCK2, ARHGEF11, TEX26-AS1, HIRA, UBE3C, SPATS1, PPT2, CDC45, TP53RK, TEX261, H2AP, POPDC2, LOC541472,
PHACTR1, CIAO1, LRWD1, HEPACAM, SUFU, RAB5C, CCDC30, PI4KA, LOC93432, AGK, AKT1S1, EEA1, FANCB, KCNJ10, TSLIG3A, MAGEC2, CXCL1, MAG, SLC35B4, ANGPTL7, ALG6, TPT1-AS1, ZNF557, LZTR1, THAP7,
DLEU1, CDC37, CHPT1, POMGNT1, NAMPT, CCL2, ZNF295-AS1, SOX5, DYNLT3, LOC100506457, TANGO2, ZCCHC17, AMD1, SERPIND1, SPMIP9, SSBP1, PHYHIP, ANKRD54, CADM4, ABCB9, TFB2M, DEFB124, IL24, RPS19BP1, C19orf53,
CCN3, PLA1A, TIMP3, CCL18, INMT, SERPINA5, FHDC1, ASPA, ROPN1, CADM3, NUDT4, RXRG, MED15, LINC00327, P2RX6, ICAM1, DNAH9, PASD1, GDNF, DGCR11, PLOD3, CYB5R2, DMRT2, GAS7, MAP3K11,
FMN2, EXTL1, LOC100507547, RANBP1, SLC37A3, S100A3, HIVEP3, PRKAG1, ELOA, SHROOM2, MOSMO, CASQ2, FDCSP, S100B, ASB11, KRT12, TGFA, DNASE2B, CUL1, MAGEA1, LYPD1, LRTM1, TFPT, FAM120C, TNPO3,
GPR155, HAGLR, HCCAT5, TRAF1, LOC100505727, DNAI3, SCO2, GEMIN6, POFUT1, COL11A1, LOC441601, BCAS3, TMTC2, BORCS8, TUBA3C, ANO3, EHD3, FAM167B, MGC16025, LINC00520, PKNOX2, GLB1L, RRP36, POMP, SYNM,
TTLL4, ADAMTS9, HPS5, TEX41, SYNJ1, LINC00189, MED8, FOXR2, ART3, PSMC4, SERTAD4, REPIN1, SNX10, CSRP2, ITGB8, SOX10, TDRD9, KRT27, CBR3, XYLB, SNAP29, PSMD14, TPTE, TIMMDC1, SERPINE2,
LRAT, STMP1, RINT1, WDR46, SDC3, IMPDH1, KDR, TAC1, PGM1, FLT1, MOSPD2, NOM1, KRT10, LIFR-AS1, DSCR4, THOC5, SERTAD4-AS1, REM1, DCT, ANO2, TNFSF9, CUBN, GLRX2, CXCL8, ZC2HC1B,
MPZ, EIF2B1, GBA3, SEC14L2, LOC646268, LIF, PKD1L1-AS1

Low expression (170):
BCKDHB, ARLN, REPS1, ZNF474, TECRL, NAP1L4, SBSPON, ATXN7L3B, HSD17B2, EFNB1, ZNF680, DIRAS2, CNGA3, ZXDB, ZFP90, LOC100507201, HS3ST2, WWOX, FOXA2, DCST1, H1-10, BCL7A, ABCC6, FIBCD1, PACS2,
GDF10, ZNF354A, ILDR2, WFDC10A, SIAH1, GLOD4, TMEM225, LGR5, GPM6A, KRABD5, MPST, TSKU, PLG, RBFOX3, WDR86, ADCY8, LINC00208, SLC35F4, IP6K2, LOC148709, FMO6P, ECPAS, RNF139, ZNF32-AS3, PKN3,
EPCIP-AS1, LOC145845, CELF5, ZNF599, UNC5CL, CFAP43, HNRNPH3, SLC17A4, XKR4, BRD3, CTDSPL2, TSPYL1, TBC1D21, OR1A1, IZUMO1, SERPINC1, RTL3, CEP20, FGA, ASIC3, TMEM213, LOC283693, ZBTB46, KAT8, PHF2,
CHD3, HDAC6, CISH, MRNIP, CHRM5, GOLPH3L, PCDHA2, NPC1L1, SCGB1D2, FOXP1, PRSS37, TAS1R2, CNOT6, UGT3A1, THUMPD1, N4BP2, ABCC1, FFAR4, MMACHC, LOC100630918, GCM2, OTC, CHMP1B, ZNF564, ZNF333,
ZNF441, DEF6, RAB40C, ATG16L2, MIB1, FOXP1-IT1, MTMR1, KCNU1, NSMCE1, PTBP3, PPP6R3, SLC12A6, FAM181A, CAMKK2, TMEM130, H4C6, ZNF44, PSME3IP1, AUH, KPNA5, CDC42SE2, ABCG4, NR5A1, H1-2, ZNF197,
SPON1, THRSP, NELL1, TBL1X, ZNF823, SNED1, CPNE1, ANKRD40CL, LCE2B, SYT15, ZNF85, CMIP, VTCN1, APOH, GABRP, PSG2, DORIP1, ATXN3, TAF7, SPMIP10, ZNF250, SH3GL1P2, INPP5J, ST7L, SCNN1B,
FBXW4P1, MBIP, LGALS12, GRK6, CRISP3, ZNF766, CXCL12, PCDHB13, RSF1, NEURL1B, RBM4, ZNF169, COX6C, FLJ32790, CPNE6, MAML1, LIN52, LOC100505776, MIDEAS, IL38
